regulation of nuclear-transcribed mRNA poly(A) tail shortening
Saccharomyces cerevisiae S288C, Gene Ontology annotations

Any process that modulates the frequency, rate or extent of poly(A) tail shortening of a nuclear-transcribed mRNA. Poly(A) tail shortening is the decrease in length of the poly(A) tail of an mRNA from full length to an oligo(A) length.

Identifier: GO:0060211
Parent terms: is a regulation of mRNA catabolic process
Regulates: regulates nuclear-transcribed mRNA poly(A) tail shortening
Child terms with annotated genes: positive regulation of nuclear-transcribed mRNA poly(A) tail shortening (1)
Aspect: biological process
Evidence codes: IDA direct assay; IEA electronic annotation; IGI genetic interaction; IMP mutant phenotype

Genes annotated directly (4):
- PAB1 (polyadenylate-binding protein): involved in, IDA PMID:17766253; IMP PMID:17766253
- PKC1 (protein kinase C): involved in, IMP PMID:21163942
- PKH1 (serine/threonine protein kinase PKH1): involved in, IGI with PKH2 PMID:21163942; IEA
- PKH2 (serine/threonine protein kinase PKH2): involved in, IGI with PKH1 PMID:21163942; IEA

Further genes annotated to more specific terms (1):
- RPB7 (DNA-directed RNA polymerase II subunit RPB7)
